# ZNF233 (zinc finger protein 233)

Organism: Homo sapiens
Source: ChEA3 tissue library, adipose
Content: genes co-expressed with the factor in samples of this tissue

Co-expressed genes (300):
SRD5A1, CCDC169, EFCAB5, SLC60A2, RP11-9J18.1, CPLANE1, ADAM32, FBXO15, RP11-386I23.1, KIAA0825, RP11-536C10.3, PCDHGA8, NBEAL1, PDE12, CHP2, ACSBG1, TOR1AIP2, ZNF91, SYDE2, TPH2, XRCC2, ACSM2A, PGBD2, RP11-454F8.2, SHPRH,
SERPINA10, POTEC, LHFPL5, EPPIN, POFUT3, TIGD1, HELZ, SMAD2, APLF, RP11-749H20.3, RP11-15J10.8, ZNF814, ERVW-1, MYLK3, TSPAN19, RP11-203I2.2, TET1, APELA, TSEN2, CSTPP1, EFCAB6, TCAF2, SPATA6L, PRDM7, RP11-484L7.2,
POTEI, UBE3D, KDM5A, UGT1A1, DDHD1, CFL1P1, SLC22A25, RANBP17, ZBED6, MBD5, ALG11, CHD9, FCRL5, ZNF480, ZNF407, CTCFL, FBXL2, NOPCHAP1, RP11-124L9.2, EYS, ZNF471, BIRC6, TECRL, CSMD3, TEX35,
ZNF714, IRGQ, TULP4, ATAD2B, ALMS1, MKRN5P, PCBD2, GADL1, ZBTB37, ESR2, CHRM5, ZNF782, MTRFR, ZNF562, LDHAL6CP, KCNV1, BTBD18, TMEM78, CCDC122, ZNF124, ZNF442, VPS13B, CCDC30, ZNF670-ZNF695, CCDC7,
TRAPPC3L, RP11-646I6.3, CDR1, EFCAB12, DDX3P1, SHOC1, AC096949.1, OSBPL10, RP1-76C18.1, DNAJB7, ANKRD17, DLEU1, RP11-176H8.1, FAM151B, CEP350, ASB4, IQCF3, AC008072.1, CCDC90B, ZNF587B, RP11-1264N5.1, SMG1P3, INO80C, SPINK9, AP000769.1,
IGFL4, ATP10B, SFXN5, RDH16, GAPVD1, RP11-288K12.1, GVQW1, ZNF708, SZT2, HSPD1P11, ZNF808, ARSG, TMPPE, MAP3K13, PDE6A, AKR1B15, CCDC171, CLEC16A, BDP1, GLB1L3, DDX18P5, ZNF429, DNAH7, MPV17L, MLANA,
NRDE2, NOTCH2NLA, FUT2, HOOK3, TEX9, ITPR2, USF3, KMT2C, C4BPB, SPG11, PCDHGB8P, INVS, HERC1, RP11-453N18.1, ACSM2B, SPATA31G1, ZNF264, CCDC144BP, ADGB, REST, MAK, SCART1, KIAA1958, HTRA4, CLN5,
VPS13D, DMXL1, INTU, XPNPEP3, CTD-2554C21.2, RP11-157K17.5, CYP46A1, PSG3, CYP20A1, CFAP69, REDIC1, FMO5, TTC34, UGT8, C6orf163, OPRM1, BORCS5, CEACAM8, HSD17B2, MTPAP, C12orf60, MED13, ZNF772, PRDM5, MTAP,
SRP72P2, LNPEP, CDK12, ANKRD26, ASH1L, NF1, ABCA1, INSYN2A, HTN1, ERCC6L2, RALGAPA1P1, ZNF667, SLC38A9, RP11-578F21.1, PUS7L, ZNF674, KIAA2012, KIAA0586, OTULIN, MCF2L2, KIF1B, CCDC144A, ANXA13, HTR3B, FABP2,
ZNF283, SLC22A20P, AKAP9, CC2D2A, ZNF555, RREB1, AP002962.1, LGSN, TMEM33, HECTD1, BCAS3, ZNF236, SLFN12L, PCDHGB9P, EXOSC6, ADAM20, DPY19L2P2, ZFYVE26, ZNF106, AGO3, RP11-188C12.2, ZNF81, ZNF484, SERBP1P6, TAS2R30,
ARL17B, AC016712.1, OR11A1, TBC1D32, SULT1C5P, VPS13C, KYNU, CCDC142, TUT4, RAD51B, PCDHA4, TOGARAM1, RP11-10O17.1, LPP, ZNF493, SRMP2, ZFP42, BRWD1, ANKRD20A19P, POU5F2, AACSP1, ZNF542P, ASB3, LINC02898, TAS2R13,
MRLN, AK9, GALR1, CFAP251, BEST3, BRD10, FBXL20, CNOT4, SHISA9, CEACAMP10, DDX18P1, ARGFXP2, NAV1, SPDYE16, HECTD4, RP11-455G16.1, RP11-420K10.1, FAM185BP, AAK1, PCDHB13, PATE4, CTD-2540L5.9, SPATA1, CNTNAP2, BAZ2B
